Organism: Homo sapiens
Source: miEAA, miRTarBase mature

microRNAs (3):
hsa-miR-502-3p, hsa-miR-320a-3p, hsa-miR-500a-3p

microRNA set: COMMD4
